# NZOV9

Organism: Homo sapiens
Source: Enrichr library DepMap CRISPR GeneDependency CellLines 2023
Set type: genes whose CRISPR knockout reduces the fitness of a cancer cell line
Resource: https://depmap.org/

Genes (483):
NUBPL, CITED4, CMIP, USE1, KEAP1, SLC25A51, TIGD3, KRTAP10-1, COQ7, CYB561, ZNF91, LRRC37A2, H3C11, CYC1, WAPL, TPRKB, AIFM1, SLC7A1, PDSS2, EIF3L, UBFD1, SRM, CYS1, HSPA14, ZNF778,
FOXN4, MRPS17, ATF7IP, ZKSCAN5, MRPL16, MTRF1L, HCFC1R1, AQP12B, NDUFB2, COX19, RBM33, GPATCH1, CRIPT, PSRC1, CARS2, FLII, TMX2, XPNPEP3, SURF2, H3C7, KMT5B, NDUFB4, UQCRQ, PDHB, TFB1M,
APEX2, NHLH2, OR1E2, MRPL22, CAND1, SLC31A1, VPS29, RNF26, PDE12, CXCL1, GIMAP1, KMT2B, DROSHA, AANAT, ATPAF2, PIMREG, GRP, ARF6, FOXO3, NSUN4, MXRA7, SRRM4, PAXIP1, DCAF15, NDUFA2,
MRPS28, MRPL20, CNNM3, POLG, TADA2B, REV3L, MTRFR, MRPS35, EARS2, MRPL2, ANKS6, SLC39A10, PRAMEF18, P3H1, SKIC3, FH, SIRT7, ZNHIT1, NDUFA1, TBX2, GRSF1, CNTNAP3B, WDR4, SUZ12, MICOS10,
CENPO, WARS2, BZW1, NDUFA13, MTG1, TP53I3, NOA1, TAF11, MRPS15, RPUSD3, SSBP1, STK35, H2AC7, SNAP29, CDK6, ADAT2, ISCA1, TAF6L, KIFBP, CHTF8, KGD4, AVPR1A, MINDY2, HEATR3, IRX1,
SERINC4, NDUFAF5, EIF4EBP1, RPUSD4, LIPT2, UQCR11, SOWAHC, COQ5, PNMA1, TOX4, KCND3, SLC2A1, H3C1, MRPS26, PARL, NDUFS3, VOPP1, LEMD2, PIAS4, TIMMDC1, LYPD6B, VPS4B, SSX3, OR2V1, CA5A,
NDUFA3, MIPEP, TADA1, GOSR1, SDHB, PRDM10, POC1B, SETD1B, CTAGE9, SEPHS2, ERAL1, CLPB, BCL9, POU3F2, SLC25A19, COX5B, TIPRL, ZCCHC7, CAMLG, MEIS3, ATP5ME, DFFB, PDCD6IP, USP34, METTL1,
SPANXN3, TOMM70, MRPL58, NDUFAF4, MRPS6, MBOAT4, MRPL40, SCG5, GLRX5, CABIN1, TCF25, XCL2, ATP6V0A1, LIG1, ECSIT, ATPAF1, FREY1, GRIN3B, COQ2, RBPJ, FOXRED1, FIS1, CDKN2AIP, ZFC3H1, B3GNT3,
CS, NHEJ1, NDUFAF6, LSM12, COX10, TSEN34, TRIT1, MRPL13, NDUFAF7, UQCR10, GADD45GIP1, TMC2, NAMPT, FKBP8, PPM1G, BOLA3, MRPL24, IFNW1, PITRM1, RAD51B, MTFMT, METTL17, DOCK6, FAM50A, PGM3,
NDUFAF3, SHMT2, PREPL, PMM2, DPPA5, CCSAP, KNTC1, QRSL1, MRPL23, RAD54L2, ZFX, BRI3, NFE2L3, DNLZ, CCDC43, ZC3H15, SEPHS1, CNOT2, UBE2V1, KRTAP4-3, CLTA, FOXK1, OR4C46, HIGD2A, SSBP3,
LIN28A, PRAMEF1, TRUB2, COX11, PTBP1, SDHAF2, MDM2, NARS2, CRAMP1, TP53I13, PYCR3, CHCHD3, STYXL2, HARS2, PDSS1, ZNF730, VMA21, DDX28, STAG2, HCRT, MRPS2, C9orf78, LRP1B, POLG2, SOX2,
TCHP, CNKSR1, SNRNP48, FAM181A, NDUFS1, UCK2, CRYGD, PPCS, FARS2, NDUFB5, OXSM, MRPL14, MRPL51, H4C5, TEFM, TUBD1, COA7, COX6B1, TCF7L2, MTERF3, MRPS9, CTNNB1, AQP7, NDUFA8, HAP1,
NSMCE1, COP1, PGPEP1, MRPS27, MRPL18, FASTKD5, TWNK, RPIA, DLD, NDUFB6, SLC30A9, AP1G2, HNRNPR, MED10, NSMCE4A, ATP5PF, MT2A, DSCC1, CDIN1, GET4, NXT1, LIAS, MRPL44, ATAD3B, PGLS,
GTPBP10, NSMCE2, COASY, BCS1L, IDH3A, RB1CC1, CTSH, SINHCAF, HAPSTR1, SLC25A38, MIMS1, SSH2, DARS2, ARID1B, MTO1, ARID2, LARS2, PDHA1, RBIS, GOLGA6D, MRPL28, NDE1, MT1X, DIAPH1, FNDC10,
ZMIZ1, NDUFV2, TMEM82, RCC1L, MTIF3, C1QBP, MRPL15, FMO1, GFM1, MRPL19, XRCC4, CHRNG, THEM5, UQCRB, TNFRSF8, IGSF22, RNASEH1, PIK3CA, BRAP, CHKA, MT1HL1, DET1, CADM4, CEP55, PRORP,
KPNA7, MDH2, EXT2, NDUFA9, MRPL12, FOXO3B, PET100, TAF5L, CFD, AGAP2, TRMT10C, NONO, MTIF2, SMARCA4, TMED9, TEDC2, ATP5MG, PKP2, OR10C1, PGLYRP3, RANBP3, COX6C, NIPBL, GTPBP8, MRPL9,
COX8A, NDUFA5, CD300E, DHX30, UQCC3, DLST, BMPR1A, KRTAP17-1, RABL2A, NDUFB8, MRRF, ATXN7L3, ITPK1, ARHGAP9, TMEM242, LENG1, GLS, MRPL11, PBX2, GOT2, RNF123, WDR26, MRPL48, MRPL46, RTTN,
ASH2L, ZNF217, FGFR1, MCMBP, ADSS2, SSC4D, COA5, NDUFC1, ENSA, CXXC1, SLC20A1, MRPL3, IBA57, SNED1, BET1, ICMT, RARS2, CLK2, VPS37C, FBLIM1, NDUFV1, GALNT9, RANBP1, SCO1, NDUFS2,
LRP2, REXO2, MRPS31, RFK, MRPL17, CASZ1, ACD, UAP1, CIAO2A, ZNF674, SPICE1, TDP2, SREK1IP1, QRICH1, NDUFB11, COX4I1, ANKRD52, COA3, LAGE3, ORC3, TMSB10, ATMIN, NDUFS7, HSD17B10, COXFA4,
SHOX2, MYOM3, GFM2, NFU1, NDUFA12, FDX1, ADCY3, LIPT1
